Curated Gene Ontology annotations of one organism
Evidence codes: IDA direct assay; ISS sequence or structural similarity

acharan sulfate lyase activity (molecular function, GO:0052809)
- chonabc (Chondroitin sulfate ABC exolyase): NOT enables, IDA PMID:18512954

calcium ion binding (molecular function, GO:0005509)
- chonabc: enables, IDA PMID:18512954; enables, IDA PMID:18227125

chondroitin-sulfate-ABC exolyase activity (molecular function, GO:0034001)
- chonabc: enables, IDA PMID:18512954; enables, IDA PMID:18227125

heparin lyase activity (molecular function, GO:0047488)
- chonabc: NOT enables, IDA PMID:18512954

magnesium ion binding (molecular function, GO:0000287)
- chonabc: enables, IDA PMID:18512954

dermatan sulfate proteoglycan catabolic process (biological process, GO:0030209)
- chonabc: involved in, IDA PMID:18512954; involved in, IDA PMID:18227125

glycosaminoglycan catabolic process (biological process, GO:0006027)
- chonabc: involved in, IDA PMID:18512954

heparan sulfate proteoglycan catabolic process (biological process, GO:0030200)
- chonabc: NOT involved in, IDA PMID:18512954

periplasmic space (cellular component, GO:0042597)
- chonabc: located in, ISS

Organism: Bacteroides thetaiotaomicron
